Organism: Danio rerio
Source: Alliance of Genome Resources disease annotations
Evidence codes: IEA electronic annotation

Associated genes (59):
- c3a.6 (complement C3a, tandem duplicate 6): marker via orthology, IEA based on C3 (Hsa)
- col1a1b (collagen, type I, alpha 1b): marker via orthology, IEA based on COL1A1 (Hsa)
- crp6 (C-reactive protein 6): implicated via orthology, IEA based on CRP (Hsa)
- cd28 (CD28 molecule): implicated via orthology, IEA based on CTLA4 (Hsa)
- crp3 (C-reactive protein 3): implicated via orthology, IEA based on CRP (Hsa)
- c3b.1 (complement C3b, tandem duplicate 1): marker via orthology, IEA based on C3 (Hsa)
- il1fma (interleukin-1 family member A): marker via orthology, IEA based on IL1RN (Hsa)
- cfbl (complement factor b, like): marker via orthology, IEA based on CFB (Hsa)
- mhc2dgb (major histocompatibility complex class II DGB gene): implicated via orthology, IEA based on HLA-DRB1 (Hsa)
- otub1b (OTU deubiquitinase, ubiquitin aldehyde binding 1b): marker via orthology, IEA based on OTUB1 (Hsa)
- crp7 (C-reactive protein 7): implicated via orthology, IEA based on CRP (Hsa)
- c3a.3 (complement C3a, tandem duplicate 3): marker via orthology, IEA based on C3 (Hsa)
- tlr9 (toll-like receptor 9): implicated via orthology, IEA based on TLR9 (Hsa)
- bfb (complement component bfb): marker via orthology, IEA based on CFB (Hsa)
- otub1a (OTU deubiquitinase, ubiquitin aldehyde binding 1a): marker via orthology, IEA based on OTUB1 (Hsa)
- egf (epidermal growth factor): marker via orthology, IEA based on EGF (Hsa)
- epx (eosinophil peroxidase): implicated via orthology, IEA based on MPO (Hsa)
- cfhl2 (complement factor H like 2): implicated via orthology, IEA based on CFH (Hsa)
- mhc2daa (major histocompatibility complex class II DAA gene): implicated via orthology, IEA based on HLA-DQA1 (Hsa)
- apcs (amyloid P component, serum): implicated via orthology, IEA based on CRP (Hsa)
- tnfrsf1b (tumor necrosis factor receptor superfamily, member 1B): implicated via orthology, IEA based on TNFRSF1B (Hsa)
- mbl2 (mannose binding lectin 2): implicated via orthology, IEA based on MBL2 (Hsa)
- csf1a (colony stimulating factor 1a (macrophage)): marker via orthology, IEA based on CSF1 (Hsa)
- tnfb (tumor necrosis factor b (TNF superfamily, member 2)): marker via orthology, IEA based on TNF (Hsa)
- snrpe (small nuclear ribonucleoprotein polypeptide E): implicated via orthology, IEA based on SNRPE (Hsa), Snrpe (Rno)
- vcam1b (vascular cell adhesion molecule 1b): marker via orthology, IEA based on VCAM1 (Hsa)
- c3a.4 (complement C3a, tandem duplicate 4): marker via orthology, IEA based on C3 (Hsa)
- hbl4 (hexose-binding lectin 4): implicated via orthology, IEA based on MBL2 (Hsa)
- csf1b (colony stimulating factor 1b (macrophage)): marker via orthology, IEA based on CSF1 (Hsa)
- c3a.1 (complement C3a, tandem duplicate 1): marker via orthology, IEA based on C3 (Hsa)
- mpx (myeloid-specific peroxidase): implicated via orthology, IEA based on MPO (Hsa)
- crp5 (c-reactive protein, pentraxin-related 5): implicated via orthology, IEA based on CRP (Hsa)
- tnfa (tumor necrosis factor a (TNF superfamily, member 2)): marker via orthology, IEA based on TNF (Hsa)
- cfh (complement factor H): implicated via orthology, IEA based on CFH (Hsa)
- mhc2dbb (major histocompatibility complex class II DBB gene): implicated via orthology, IEA based on HLA-DRB1 (Hsa)
- tnfrsf1a (tumor necrosis factor receptor superfamily, member 1a): marker via orthology, IEA based on TNFRSF1A (Hsa)
- cfb (complement factor B): marker via orthology, IEA based on CFB (Hsa)
- mhc2dab (major histocompatibility complex class II DAB gene): implicated via orthology, IEA based on HLA-DRB1 (Hsa)
- c3a.2 (complement C3a, tandem duplicate 2): marker via orthology, IEA based on C3 (Hsa)
- cfhl1 (complement factor H like 1): implicated via orthology, IEA based on CFH (Hsa)
- ccl38.6 (chemokine (C-C motif) ligand 38, duplicate 6): marker via orthology, IEA based on CCL2 (Hsa) | implicated via orthology, IEA based on CCL2 (Hsa)
- col1a1a (collagen, type I, alpha 1a): marker via orthology, IEA based on COL1A1 (Hsa)
- mhc2dga (major histocompatibility complex class II DGA gene): implicated via orthology, IEA based on HLA-DQA1 (Hsa)
- itgam.2 (integrin, alpha M (complement component 3 receptor 3 subunit), tandem duplicate 2): implicated via orthology, IEA based on ITGAM (Hsa)
- hbl2 (hexose-binding lectin 2): implicated via orthology, IEA based on MBL2 (Hsa)
- hbl1 (hexose-binding lectin 1): implicated via orthology, IEA based on MBL2 (Hsa)
- vcam1a (vascular cell adhesion molecule 1a): marker via orthology, IEA based on VCAM1 (Hsa)
- mhc2d8.45b1 (major histocompatibility complex class II d8.45b1): implicated via orthology, IEA based on HLA-DRB1 (Hsa)
- ifng1 (interferon gamma 1): marker via orthology, IEA based on IFNG (Hsa)
- si:busm1-194e12.8 (si:busm1-194e12.8): implicated via orthology, IEA based on HLA-DQA1 (Hsa)
- mhc2dcb (major histocompatibility complex class II DCB gene): implicated via orthology, IEA based on HLA-DRB1 (Hsa)
- nr3c1 (nuclear receptor subfamily 3, group C, member 1 (glucocorticoid receptor)): marker via orthology, IEA based on NR3C1 (Hsa)
- cd40lg (CD40 ligand): implicated via orthology, IEA based on CD40LG (Hsa)
- ccl38.1 (chemokine (C-C motif) ligand 38, duplicate 1): implicated via orthology, IEA based on CCL2 (Hsa) | marker via orthology, IEA based on CCL2 (Hsa)
- crp4 (C-reactive protein 4): implicated via orthology, IEA based on CRP (Hsa)
- ifng1r (interferon gamma related): marker via orthology, IEA based on IFNG (Hsa)
- c3b.2 (complement C3b, tandem duplicate 2): marker via orthology, IEA based on C3 (Hsa)
- zgc:123107 (zgc:123107): implicated via orthology, IEA based on HLA-DQA1 (Hsa)
- tnfrsf11b (tumor necrosis factor receptor superfamily, member 11b): marker via orthology, IEA based on TNFRSF11B (Hsa)

Disease: lupus nephritis
A glomerulonephritis that is characterized by inflammation of the kidneys resulting from systemic lupus erythematosus.
Identifier: DOID:0080162
Synonyms: Lupus Glomerulonephritides; Lupus Glomerulonephritis; Lupus Nephritides; SLE nephritis; Systemic Lupus Erythematosus with Nephritis
Parent terms: is a nephritis; is a glomerulonephritis; is a systemic lupus erythematosus
